Organism: Bos taurus
Source: Gene Ontology annotations
Aspect: biological process
Evidence codes: IEA electronic annotation

Genes annotated directly: involved in, IEA (4):
- TNIK (TRAF2 and NCK interacting kinase)
- RAPGEF6 (Rap guanine nucleotide exchange factor 6)
- RAP2A (RAP2A, member of RAS oncogene family)
- STK26 (serine/threonine kinase 26)

GO term: positive regulation of microvillus assembly
Any process that activates or increases the frequency, rate or extent of microvillus assembly.
Identifier: GO:1903698
Synonyms: up regulation of microvillus assembly; up-regulation of microvillus assembly; upregulation of microvillus assembly
Parent terms: is a regulation of microvillus assembly; is a positive regulation of plasma membrane bounded cell projection assembly
Regulates: positively regulates microvillus assembly
